# mmu-miR-153-3p

Organism: Mus musculus
Source: Enrichr library miRTarBase 2017
Set type: experimentally supported targets of a microRNA
Resource: http://mirtarbase.mbc.nctu.edu.tw/

Genes (14):
- C3ORF33
- Cacna1c (calcium channel, voltage-dependent, L type, alpha 1C subunit)
- Clcn4 (chloride channel, voltage-sensitive 4)
- Cltc (clathrin heavy chain)
- Gjc3 (gap junction protein, gamma 3)
- Grhl3 (grainyhead like transcription factor 3)
- Il5ra (interleukin 5 receptor, alpha)
- Plekhh1 (pleckstrin homology, MyTH4 and FERM domain containing H1)
- Sel1l (sel-1 suppressor of lin-12-like (C. elegans))
- Slc4a4 (solute carrier family 4 (anion exchanger), member 4)
- Tbx3 (T-box 3)
- Tll1 (tolloid-like)
- Zfp488 (zinc finger protein 488)
- ZNF567
